Prolonged QTc interval
Homo sapiens, Human Phenotype Ontology gene annotations

A longer than normal interval (corrected for heart rate) between the Q and T waves in the heart's cycle. Prolonged QTc can cause premature action potentials during late phase depolarizations thereby leading to ventricular arrhythmias and ventricular fibrillations.

Identifier: HP:0005184
Parent terms: is a Prolonged QT interval

Genes with this phenotype in their diseases (29):
- ADAMTS10 (ADAM metallopeptidase with thrombospondin type 1 motif 10): Weill-Marchesani syndrome (ORPHA:3449, occasional)
- ADAMTS17 (ADAM metallopeptidase with thrombospondin type 1 motif 17): Weill-Marchesani syndrome (ORPHA:3449, occasional)
- AKAP9 (A-kinase anchoring protein 9): long QT syndrome 11 (OMIM:611820, 4/4)
- ALG10B (ALG10 alpha-1,2-glucosyltransferase B): long QT syndrome 2 (OMIM:613688, 1/1)
- ALPK3 (alpha kinase 3): cardiomyopathy, familial hypertrophic 27 (OMIM:618052, 7/12)
- CACNA1C (calcium voltage-gated channel subunit alpha1 C): long QT syndrome 8 (OMIM:618447, 15/15)
- CALM1 (calmodulin 1): long QT syndrome 14 (OMIM:616247, 4/4)
- CALM2 (calmodulin 2): long QT syndrome 15 (OMIM:616249, 6/6)
- CALM3 (calmodulin 3): long QT syndrome 16 (OMIM:618782, 1/1)
- FBN1 (fibrillin 1): Weill-Marchesani syndrome (ORPHA:3449, occasional)
- FLNC (filamin C): hypertrophic cardiomyopathy 26 (OMIM:617047, 2/8)
- GYS1 (glycogen synthase 1): glycogen storage disease due to muscle and heart glycogen synthase deficiency (OMIM:611556, 1/1)
- HCN4 (hyperpolarization activated cyclic nucleotide gated potassium channel 4): sick sinus syndrome 2, autosomal dominant (OMIM:163800, 1/8)
- KCNA5 (potassium voltage-gated channel subfamily A member 5): atrial fibrillation, familial, 7 (OMIM:612240, 1/2)
- KCNE1 (potassium voltage-gated channel subfamily E regulatory subunit 1): long QT syndrome 5 (OMIM:613695, 6/7); Jervell and Lange-Nielsen syndrome (ORPHA:90647, very frequent)
- KCNE2 (potassium voltage-gated channel subfamily E regulatory subunit 2): long QT syndrome 6 (OMIM:613693, 3/3)
- KCNH2 (potassium voltage-gated channel subfamily H member 2): long QT syndrome 2 (OMIM:613688, 1/1)
- KCNJ2 (potassium inwardly rectifying channel subfamily J member 2): Andersen-Tawil syndrome (OMIM:170390, 1/2); Andersen-Tawil syndrome (ORPHA:37553, occasional)
- KCNJ5 (potassium inwardly rectifying channel subfamily J member 5): long QT syndrome 13 (OMIM:613485, 5/10); Andersen-Tawil syndrome (ORPHA:37553, occasional)
- KCNQ1 (potassium voltage-gated channel subfamily Q member 1): Jervell and Lange-Nielsen syndrome (ORPHA:90647, very frequent); Jervell and Lange-Nielsen syndrome 1 (OMIM:220400, 9/9); long QT syndrome 1 (OMIM:192500, 5/9); 1 more
- LTBP2 (latent transforming growth factor beta binding protein 2): Weill-Marchesani syndrome (ORPHA:3449, occasional)
- MECP2 (methyl-CpG binding protein 2): Rett syndrome (OMIM:312750)
- NRAP (nebulin related anchoring protein): dilated cardiomopathy 2N (OMIM:621595, 1/1)
- SCN5A (sodium voltage-gated channel alpha subunit 5): long QT syndrome 3 (OMIM:603830, 4/4)
- SNTA1 (syntrophin alpha 1): long QT syndrome 12 (OMIM:612955, 1/1)
- SVIL (supervillin): myofibrillar myopathy 10 (OMIM:619040, 1/4)
- TAFAZZIN (tafazzin, phospholipid-lysophospholipid transacylase): Barth syndrome (ORPHA:111, frequent)
- TANGO2 (transport and golgi organization 2 homolog): recurrent metabolic encephalomyopathic crises-rhabdomyolysis-cardiac arrhythmia-intellectual disability syndrome (OMIM:616878, 8/13)
- TNNI3K (TNNI3 interacting kinase): cardiac conduction disease with or without dilated cardiomyopathy 1 (OMIM:616117)

Genes in whose patients this phenotype was looked for and not seen (2):
- KCNJ2 : atrial fibrillation, familial, 9 (OMIM:613980, 0/7)
- TECRL (trans-2,3-enoyl-CoA reductase like): catecholaminergic polymorphic ventricular tachycardia 3 (OMIM:614021, 0/1)
